nucleotide-binding oligomerization domain containing 2 signaling pathway (GO:0070431)
Rattus norvegicus, miEAA, GO Annotations indirect mature

microRNAs (5):
rno-miR-21-5p, rno-miR-181c-5p, rno-miR-199a-5p, rno-miR-29a-3p, rno-miR-27a-3p
